# mandibular symphysis

Organism: Danio rerio
Source: ZFIN single-gene phenotypes, by affected structure or process
Aspect: zebrafish anatomy

Joint that articulates the left and right dentary bones. Mandibular symphysis is unpaired.

Genes whose perturbation gives this phenotype (1):
- nkx3-2 (NK3 homeobox 2): (increased thickness) nkx3-2<uu2803/uu2803>; ba2Tg (AB) ZDB-PUB-210820-6; (deformed) nkx3-2<uu2803/uu2803>; ba2Tg (AB) ZDB-PUB-210820-6

Identifier: ZFA:0005488
Synonyms: dentary symphysis; inter-mandibular joint
Parent terms: is a cartilaginous joint
